Organism: Sus scrofa
Source: Gene Ontology annotations
Aspect: biological process
Evidence codes: IEA electronic annotation

Genes annotated directly (1):
- PRKCQ (protein kinase C theta): involved in, IEA

GO term: positive regulation of T-helper 2 cell activation
Any process that activates or increases the frequency, rate or extent of T-helper 2 cell activation.
Identifier: GO:2000570
Synonyms: positive regulation of Th2 cell activation
Parent terms: is a positive regulation of CD4-positive, alpha-beta T cell activation; is a regulation of T-helper 2 cell activation
Regulates: positively regulates T-helper 2 cell activation
